Organism: Mus musculus
Source: miEAA, miRWalk Pathways mature

microRNAs (44):
mmu-let-7b-5p, mmu-miR-103-3p, mmu-miR-122-5p, mmu-miR-124-3p, mmu-miR-134-5p, mmu-miR-136-5p, mmu-miR-140-5p, mmu-miR-142a-3p, mmu-miR-143-3p, mmu-miR-145a-5p, mmu-miR-148a-3p, mmu-miR-148b-3p, mmu-miR-149-5p, mmu-miR-152-3p, mmu-miR-155-5p, mmu-miR-15a-5p, mmu-miR-16-5p, mmu-miR-17-5p, mmu-miR-181a-5p, mmu-miR-19b-3p, mmu-miR-1a-3p, mmu-miR-206-3p, mmu-miR-219a-5p, mmu-miR-22-3p, mmu-miR-223-3p,
mmu-miR-24-3p, mmu-miR-26a-5p, mmu-miR-297a-5p, mmu-miR-301b-3p, mmu-miR-30e-5p, mmu-miR-320-3p, mmu-miR-324-3p, mmu-miR-340-5p, mmu-miR-34a-5p, mmu-miR-34b-5p, mmu-miR-34c-5p, mmu-miR-362-5p, mmu-miR-425-5p, mmu-miR-451a, mmu-miR-541-5p, mmu-miR-758-3p, mmu-miR-7b-5p, mmu-miR-9-5p, mmu-miR-93-5p

microRNA set: WP385 Myometrial Relaxation and Contraction Pathways
